Organism: Mus musculus
Source: miEAA, GO Annotations indirect mature

microRNAs (184):
mmu-let-7b-5p, mmu-miR-105, mmu-miR-1187, mmu-miR-1192, mmu-miR-1193-3p, mmu-miR-1195, mmu-miR-1198-5p, mmu-miR-1199-5p, mmu-miR-122-5p, mmu-miR-124-3p, mmu-miR-125a-5p, mmu-miR-125b-5p, mmu-miR-127-3p, mmu-miR-128-3p, mmu-miR-129-1-3p, mmu-miR-129-2-3p, mmu-miR-129-5p, mmu-miR-134-5p, mmu-miR-136-5p, mmu-miR-142a-3p, mmu-miR-145a-5p, mmu-miR-146a-3p, mmu-miR-148a-3p, mmu-miR-148b-3p, mmu-miR-149-5p,
mmu-miR-150-5p, mmu-miR-152-3p, mmu-miR-155-5p, mmu-miR-15a-5p, mmu-miR-16-5p, mmu-miR-17-5p, mmu-miR-181a-5p, mmu-miR-186-5p, mmu-miR-188-5p, mmu-miR-1896, mmu-miR-190a-5p, mmu-miR-1933-3p, mmu-miR-1941-5p, mmu-miR-199a-5p, mmu-miR-19b-3p, mmu-miR-1b-5p, mmu-miR-201-5p, mmu-miR-203-3p, mmu-miR-204-5p, mmu-miR-210-3p, mmu-miR-211-5p, mmu-miR-2139, mmu-miR-216b-5p, mmu-miR-223-3p, mmu-miR-24-3p,
mmu-miR-26a-5p, mmu-miR-27a-3p, mmu-miR-27b-3p, mmu-miR-2861, mmu-miR-28a-5p, mmu-miR-297a-5p, mmu-miR-297b-3p, mmu-miR-297b-5p, mmu-miR-297c-5p, mmu-miR-29a-3p, mmu-miR-29b-3p, mmu-miR-301b-3p, mmu-miR-3064-5p, mmu-miR-3065-5p, mmu-miR-3066-5p, mmu-miR-3069-3p, mmu-miR-3073a-3p, mmu-miR-3074-2-3p, mmu-miR-3081-3p, mmu-miR-3082-3p, mmu-miR-3085-3p, mmu-miR-3088-3p, mmu-miR-3089-5p, mmu-miR-3091-3p, mmu-miR-3093-3p,
mmu-miR-3093-5p, mmu-miR-3095-3p, mmu-miR-3099-3p, mmu-miR-30a-5p, mmu-miR-30c-5p, mmu-miR-30e-5p, mmu-miR-31-5p, mmu-miR-3102-3p, mmu-miR-3110-5p, mmu-miR-324-3p, mmu-miR-328-3p, mmu-miR-329-3p, mmu-miR-331-3p, mmu-miR-335-3p, mmu-miR-340-5p, mmu-miR-342-3p, mmu-miR-3473d, mmu-miR-351-5p, mmu-miR-362-3p, mmu-miR-375-3p, mmu-miR-377-3p, mmu-miR-378a-3p, mmu-miR-380-3p, mmu-miR-380-5p, mmu-miR-411-5p,
mmu-miR-433-3p, mmu-miR-434-3p, mmu-miR-448-3p, mmu-miR-453, mmu-miR-463-3p, mmu-miR-465a-5p, mmu-miR-465b-5p, mmu-miR-465c-5p, mmu-miR-466a-3p, mmu-miR-466a-5p, mmu-miR-466b-3p, mmu-miR-466b-5p, mmu-miR-466c-3p, mmu-miR-466c-5p, mmu-miR-466d-3p, mmu-miR-466d-5p, mmu-miR-466e-3p, mmu-miR-466e-5p, mmu-miR-466f-3p, mmu-miR-466g, mmu-miR-466h-5p, mmu-miR-466i-3p, mmu-miR-466i-5p, mmu-miR-466j, mmu-miR-466k,
mmu-miR-466l-3p, mmu-miR-466l-5p, mmu-miR-466m-3p, mmu-miR-466m-5p, mmu-miR-466n-3p, mmu-miR-466n-5p, mmu-miR-466o-3p, mmu-miR-466o-5p, mmu-miR-466p-3p, mmu-miR-466p-5p, mmu-miR-467f, mmu-miR-467g, mmu-miR-471-3p, mmu-miR-486a-5p, mmu-miR-486b-5p, mmu-miR-488-3p, mmu-miR-489-3p, mmu-miR-495-3p, mmu-miR-509-5p, mmu-miR-5101, mmu-miR-5108, mmu-miR-511-3p, mmu-miR-511-5p, mmu-miR-5116, mmu-miR-5125,
mmu-miR-5135, mmu-miR-541-5p, mmu-miR-544-5p, mmu-miR-590-3p, mmu-miR-665-3p, mmu-miR-668-3p, mmu-miR-669b-5p, mmu-miR-669c-5p, mmu-miR-669f-3p, mmu-miR-669h-3p, mmu-miR-669i, mmu-miR-669j, mmu-miR-669k-3p, mmu-miR-669m-3p, mmu-miR-669m-5p, mmu-miR-669n, mmu-miR-670-5p, mmu-miR-673-5p, mmu-miR-674-5p, mmu-miR-677-5p, mmu-miR-681, mmu-miR-692, mmu-miR-696, mmu-miR-712-5p, mmu-miR-741-3p,
mmu-miR-743a-3p, mmu-miR-743b-3p, mmu-miR-758-3p, mmu-miR-7b-5p, mmu-miR-874-3p, mmu-miR-877-5p, mmu-miR-9-5p, mmu-miR-92a-2-5p, mmu-miR-98-5p

microRNA set: cell surface receptor signaling pathway (GO:0007166)
